Organism: Rattus norvegicus
Source: miEAA, NPInter mature

microRNAs (1):
rno-miR-34a-5p

microRNA set: 1700020I14Rik
